ITGA8
Homo sapiens, miEAA, miRTarBase mature

microRNAs (4):
hsa-miR-183-5p, hsa-miR-6844, hsa-miR-615-3p, hsa-miR-4709-3p
